Relations of Homo sapiens FBXO5 in MSigDB transcription factor motif sets, through Pathway Commons

FBXO5 has its expression controlled by E2F1 [PMID 11988738]; E2F4; MEIS1; NRF1; PAX4; RB1; REPIN1; TCF12; TFDP1 [PMID 11988738]; TFDP2 [PMID 11988738].